Organism: Homo sapiens
Source: Harmonizome dataset DISEASES Text-mining Gene-Disease Association Evidence Scores 2025
Set type: disease
Association: gene-disease associations from automated text-mining of biomedical literature
Measurement: association by text-mining

Genes (150):
- SH3BP2 (SH3 domain binding protein 2)
- TNKS (tankyrase)
- TNKS2 (tankyrase 2)
- SH3BP5 (SH3 domain binding protein 5)
- RNF146 (ring finger protein 146)
- VAV1 (vav guanine nucleotide exchange factor 1)
- TNFSF11 (TNF superfamily member 11)
- SYK (spleen associated tyrosine kinase)
- NFATC1 (nuclear factor of activated T cells 1)
- ACP5 (acid phosphatase 5, tartrate resistant)
- PTH (parathyroid hormone)
- MSX1 (msh homeobox 1)
- SRC (SRC proto-oncogene, non-receptor tyrosine kinase)
- PSTPIP2 (proline-serine-threonine phosphatase interacting protein 2)
- PLCG2 (phospholipase C gamma 2)
- USP6 (ubiquitin specific peptidase 6)
- TBC1D2B (TBC1 domain family member 2B)
- CNOT12 (CCR4-NOT transcription complex subunit 12)
- LPIN2 (lipin 2)
- SOS1 (SOS Ras/Rac guanine nucleotide exchange factor 1)
- OARD1 (O-acyl-ADP-ribose deacylase 1)
- PLEK2 (pleckstrin 2)
- CDC73 (cell division cycle 73)
- PLEK (pleckstrin)
- ELMO2 (engulfment and cell motility 2)
- PTPN11 (protein tyrosine phosphatase non-receptor type 11)
- CTSK (cathepsin K)
- PLCG1 (phospholipase C gamma 1)
- OCSTAMP (osteoclast stimulatory transmembrane protein)
- GNAS (GNAS complex locus)
- AXIN1 (axin 1)
- TNFRSF11B (TNF receptor superfamily member 11b)
- THNSL2 (threonine synthase like 2)
- TNK1 (tyrosine kinase non receptor 1)
- NF1 (neurofibromin 1)
- BLZF1 (basic leucine zipper nuclear factor 1)
- TNF (tumor necrosis factor)
- PARP15 (poly(ADP-ribose) polymerase family member 15)
- CSF1 (colony stimulating factor 1)
- TERF1 (telomeric repeat binding factor 1)
- PSTPIP1 (proline-serine-threonine phosphatase interacting protein 1)
- CTIF (cap binding complex dependent translation initiation factor)
- PTHLH (parathyroid hormone like hormone)
- PEX14 (peroxisomal biogenesis factor 14)
- GLIPR1L2 (GLIPR1 like 2)
- BGLAP (bone gamma-carboxyglutamate protein)
- MACROD1 (mono-ADP ribosylhydrolase 1)
- PARP12 (poly(ADP-ribose) polymerase family member 12)
- PARP11 (poly(ADP-ribose) polymerase family member 11)
- GDAP2 (ganglioside induced differentiation associated protein 2)
- CASC3 (CASC3 exon junction complex subunit)
- H3-3A (H3.3 histone A)
- PARP2 (poly(ADP-ribose) polymerase 2)
- LNPEP (leucyl and cystinyl aminopeptidase)
- OGFRL1 (opioid growth factor receptor like 1)
- PARP10 (poly(ADP-ribose) polymerase family member 10)
- CYB561A3 (cytochrome b561 family member A3)
- PARP1 (poly(ADP-ribose) polymerase 1)
- PARP3 (poly(ADP-ribose) polymerase family member 3)
- CCDC180 (coiled-coil domain containing 180)
- NUMA1 (nuclear mitotic apparatus protein 1)
- DPH6 (diphthamine biosynthesis 6)
- PARG (poly(ADP-ribose) glycohydrolase)
- DCSTAMP (dendrocyte expressed seven transmembrane protein)
- CHFR (checkpoint with forkhead and ring finger domains)
- PARP14 (poly(ADP-ribose) polymerase family member 14)
- TNFRSF11A (TNF receptor superfamily member 11a)
- ADPRH (ADP-ribosylarginine hydrolase)
- BLNK (B cell linker)
- IBSP (integrin binding sialoprotein)
- APLF (aprataxin and PNKP like factor)
- IL1RN (interleukin 1 receptor antagonist)
- SP7 (Sp7 transcription factor)
- ATP6V0D2 (ATPase H+ transporting V0 subunit d2)
- TRAPPC6A (trafficking protein particle complex subunit 6A)
- BABAM1 (BRISC and BRCA1 A complex member 1)
- FBLIM1 (filamin binding LIM protein 1)
- LYN (LYN proto-oncogene, Src family tyrosine kinase)
- ABL1 (ABL proto-oncogene 1, non-receptor tyrosine kinase)
- CD68 (CD68 molecule)
- TRPV4 (transient receptor potential cation channel subfamily V member 4)
- NCBP2 (nuclear cap binding protein subunit 2)
- MACROD2 (mono-ADP ribosylhydrolase 2)
- FNBP1 (formin binding protein 1)
- RUNX2 (RUNX family transcription factor 2)
- MVK (mevalonate kinase)
- COL1A1 (collagen type I alpha 1 chain)
- NCBP1 (nuclear cap binding protein subunit 1)
- MTMR1 (myotubularin related protein 1)
- SH3BP4 (SH3 domain binding protein 4)
- CALCR (calcitonin receptor)
- IL1B (interleukin 1 beta)
- MEFV (MEFV innate immunity regulator, pyrin)
- VAV3 (vav guanine nucleotide exchange factor 3)
- ANK3 (ankyrin 3)
- ANK2 (ankyrin 2)
- PARP4 (poly(ADP-ribose) polymerase family member 4)
- PARP9 (poly(ADP-ribose) polymerase family member 9)
- ANK1 (ankyrin 1)
- LAT (linker for activation of T cells)
- OSCAR (osteoclast associated Ig-like receptor)
- CRTAP (cartilage associated protein)
- DTX2 (deltex E3 ubiquitin ligase 2)
- CTNNB1 (catenin beta 1)
- TRNT1 (tRNA nucleotidyl transferase 1)
- MYD88 (MYD88 innate immune signal transduction adaptor)
- ABRAXAS2 (abraxas 2, BRISC complex subunit)
- AKNA (AT-hook transcription factor)
- THRAP3 (thyroid hormone receptor associated protein 3)
- MACROH2A2 (macroH2A.2 histone)
- IL1A (interleukin 1 alpha)
- PARP16 (poly(ADP-ribose) polymerase family member 16)
- IFNA7 (interferon alpha 7)
- IFNA14 (interferon alpha 14)
- IFNA17 (interferon alpha 17)
- IFNA10 (interferon alpha 10)
- IFNA16 (interferon alpha 16)
- IFNA6 (interferon alpha 6)
- IFNA21 (interferon alpha 21)
- IFNA8 (interferon alpha 8)
- IFNA5 (interferon alpha 5)
- IFNA13 (interferon alpha 13)
- IFNA4 (interferon alpha 4)
- LACC1 (laccase domain multifunctional purine nucleosidase 1)
- FOS (Fos proto-oncogene, AP-1 transcription factor subunit)
- ANO5 (anoctamin 5)
- AXIN2 (axin 2)
- H3-3B (H3.3 histone B)
- SOST (sclerostin)
- ALPL (alkaline phosphatase, biomineralization associated)
- IL1R1 (interleukin 1 receptor type 1)
- DNAH8 (dynein axonemal heavy chain 8)
- SNX6 (sorting nexin 6)
- FCER1G (Fc epsilon receptor Ig)
- CA2 (carbonic anhydrase 2)
- APTX (aprataxin)
- IL36RN (interleukin 36 receptor antagonist)
- AMOT (angiomotin)
- TLR2 (toll like receptor 2)
- DBNL (drebrin like)
- FGFR1 (fibroblast growth factor receptor 1)
- DMP1 (dentin matrix acidic phosphoprotein 1)
- CD244 (CD244 molecule)
- ANAPC11 (anaphase promoting complex subunit 11)
- SPP1 (secreted phosphoprotein 1)
- IL6 (interleukin 6)
- TYROBP (transmembrane immune signaling adaptor TYROBP)
- IFNA2 (interferon alpha 2)
- ART5 (ADP-ribosyltransferase 5)
- SH3KBP1 (SH3 domain containing kinase binding protein 1)

Gene list: Cherubism
OMIM mapping confirmed by DO. [SN]. (Human Disease Ontology, DOID_1856)
